Organism: Homo sapiens
Source: Harmonizome dataset GO Biological Process Annotations 2025
Set type: biological process
Association: gene-biological process associations from curated gene annotations
Measurement: association by literature curation

Genes (33):
- AUP1 (AUP1 lipid droplet regulating VLDL assembly factor)
- BSCL2 (BSCL2 lipid droplet biogenesis associated, seipin)
- CDS2 (CDP-diacylglycerol synthase 2)
- CHEK2 (checkpoint kinase 2)
- CHKA (choline kinase alpha)
- CIDEA (cell death inducing DFFA like effector a)
- CIDEB (cell death inducing DFFA like effector b)
- CIDEC (cell death inducing DFFA like effector c)
- FAF2 (Fas associated factor family member 2)
- FITM1 (fat storage inducing transmembrane protein 1)
- FITM2 (fat storage inducing transmembrane protein 2)
- KAT5 (lysine acetyltransferase 5)
- LDAF1 (lipid droplet assembly factor 1)
- LDAH (lipid droplet associated hydrolase)
- MOSPD2 (motile sperm domain containing 2)
- PISD (phosphatidylserine decarboxylase)
- PLA2G4C (phospholipase A2 group IVC)
- PLIN2 (perilipin 2)
- PLIN3 (perilipin 3)
- PLIN5 (perilipin 5)
- PNPLA2 (patatin like domain 2, triacylglycerol lipase)
- PNPLA3 (patatin like domain 3, 1-acylglycerol-3-phosphate O-acyltransferase)
- PPIA (peptidylprolyl isomerase A)
- PPID (peptidylprolyl isomerase D)
- PRKAA1 (protein kinase AMP-activated catalytic subunit alpha 1)
- PRKAA2 (protein kinase AMP-activated catalytic subunit alpha 2)
- RAB18 (RAB18, member RAS oncogene family)
- RAB3GAP1 (RAB3 GTPase activating protein catalytic subunit 1)
- RNF213 (ring finger protein 213)
- SMIM22 (small integral membrane protein 22)
- SQLE (squalene epoxidase)
- TSPO2 (translocator protein 2)
- ZFYVE1 (zinc finger FYVE-type containing 1)

Gene list: lipid droplet organization
Link: http://amigo.geneontology.org/amigo/term/GO:0034389
